Organism: Homo sapiens
Source: miEAA, miRTarBase mature

microRNAs (7):
- hsa-miR-335-5p
- hsa-miR-4635
- hsa-miR-4528
- hsa-miR-27a-3p
- hsa-miR-27b-3p
- hsa-miR-183-3p
- hsa-miR-4452

microRNA set: ENDOU
